aspartic acid
Rattus norvegicus, DrugCentral

Targets (8):
- Grin2d (glutamate ionotropic receptor NMDA type subunit 2D): pIC50 5.79; ion channel
- Slc1a6 (solute carrier family 1 member 6): pIC50 4.96; transporter
- Grin1 (glutamate ionotropic receptor NMDA type subunit 1): pIC50 5.79; ion channel
- Grin3b (glutamate ionotropic receptor NMDA type subunit 3B): pIC50 5.79; ion channel
- Grin2c (glutamate ionotropic receptor NMDA type subunit 2C): pIC50 5.79; ion channel
- Grin2a (glutamate ionotropic receptor NMDA type subunit 2A): pIC50 5.79; ion channel
- Grin2b (glutamate ionotropic receptor NMDA type subunit 2B): pIC50 5.79; ion channel
- Grin3a (glutamate ionotropic receptor NMDA type subunit 3A): pIC50 5.79; ion channel
